# alveolar echinococcosis

Organism: Homo sapiens
Source: Alliance of Genome Resources disease annotations
Evidence codes: IAGP association of genotype and phenotype; IEP expression pattern

An echinococcosis that is caused by the larvae of Echinococcus multilocularis affecting the liver as a slow growing, destructive tumor, with abdominal pain, biliary obstruction, and occasionally metastatic lesions into the lungs and brain.

Associated genes (4):
- HLA-DQB1 (major histocompatibility complex, class II, DQ beta 1): implicated, IAGP PMID:9756400
- HLA-DRB1 (major histocompatibility complex, class II, DR beta 1): implicated, IAGP PMID:9756400
- TIMD4 (T cell immunoglobulin and mucin domain containing 4): marker, IEP PMID:40606633
- TLR2 (toll like receptor 2): marker, IEP PMID:30141853

Identifier: DOID:12148
Synonyms: alveolococcosis; multilocular hydatid; small fox tapeworm
Parent terms: is a echinococcosis; is a liver disease; is a lung disease; is a Hepatic Echinococcosis; is a brain disease
